positive regulation of stress fiber assembly (GO:0051496)
Homo sapiens, miEAA, GO Annotations indirect mature

microRNAs (770):
hsa-let-7a-5p hsa-let-7b-5p hsa-let-7c-5p hsa-let-7d-5p hsa-let-7f-5p hsa-let-7g-5p hsa-miR-1-3p hsa-miR-100-5p hsa-miR-101-3p hsa-miR-101-5p hsa-miR-106a-5p hsa-miR-106b-5p hsa-miR-107 hsa-miR-10a-5p hsa-miR-10b-5p hsa-miR-1178-5p hsa-miR-1185-5p hsa-miR-1193 hsa-miR-1199-5p hsa-miR-1207-3p hsa-miR-1207-5p hsa-miR-122-5p hsa-miR-1224-3p hsa-miR-1227-5p hsa-miR-1228-3p
hsa-miR-1228-5p hsa-miR-1229-3p hsa-miR-122b-3p hsa-miR-1233-5p hsa-miR-1234-3p hsa-miR-1236-3p hsa-miR-124-3p hsa-miR-1252-3p hsa-miR-1253 hsa-miR-1255a hsa-miR-1255b-5p hsa-miR-125a-3p hsa-miR-125a-5p hsa-miR-125b-5p hsa-miR-1260a hsa-miR-1260b hsa-miR-1267 hsa-miR-127-3p hsa-miR-1276 hsa-miR-1277-5p hsa-miR-128-1-5p hsa-miR-128-2-5p hsa-miR-128-3p hsa-miR-1283 hsa-miR-1285-3p
hsa-miR-1289 hsa-miR-1291 hsa-miR-1304-3p hsa-miR-1305 hsa-miR-130a-3p hsa-miR-130b-3p hsa-miR-1324 hsa-miR-133a-3p hsa-miR-133a-5p hsa-miR-133b hsa-miR-1343-3p hsa-miR-1343-5p hsa-miR-135a-5p hsa-miR-135b-5p hsa-miR-136-5p hsa-miR-137-3p hsa-miR-138-5p hsa-miR-139-3p hsa-miR-139-5p hsa-miR-140-5p hsa-miR-142-3p hsa-miR-142-5p hsa-miR-143-3p hsa-miR-143-5p hsa-miR-144-3p
hsa-miR-144-5p hsa-miR-145-3p hsa-miR-145-5p hsa-miR-146a-5p hsa-miR-146b-5p hsa-miR-1471 hsa-miR-148a-3p hsa-miR-149-5p hsa-miR-150-5p hsa-miR-152-3p hsa-miR-1537-5p hsa-miR-155-3p hsa-miR-155-5p hsa-miR-16-1-3p hsa-miR-16-2-3p hsa-miR-16-5p hsa-miR-17-3p hsa-miR-17-5p hsa-miR-181a-5p hsa-miR-181c-5p hsa-miR-181d-3p hsa-miR-1825 hsa-miR-1827 hsa-miR-183-3p hsa-miR-183-5p
hsa-miR-185-3p hsa-miR-185-5p hsa-miR-186-3p hsa-miR-186-5p hsa-miR-18a-5p hsa-miR-18b-5p hsa-miR-1908-5p hsa-miR-1909-3p hsa-miR-190a-3p hsa-miR-1910-3p hsa-miR-1914-5p hsa-miR-192-5p hsa-miR-193b-3p hsa-miR-193b-5p hsa-miR-194-5p hsa-miR-195-3p hsa-miR-195-5p hsa-miR-199a-5p hsa-miR-19a-3p hsa-miR-19b-3p hsa-miR-200b-3p hsa-miR-200b-5p hsa-miR-200c-3p hsa-miR-202-5p hsa-miR-203a-3p
hsa-miR-204-3p hsa-miR-204-5p hsa-miR-205-5p hsa-miR-2054 hsa-miR-206 hsa-miR-208a-5p hsa-miR-208b-5p hsa-miR-20a-3p hsa-miR-20a-5p hsa-miR-20b-5p hsa-miR-21-3p hsa-miR-21-5p hsa-miR-211-5p hsa-miR-2110 hsa-miR-2115-3p hsa-miR-2115-5p hsa-miR-212-3p hsa-miR-216a-3p hsa-miR-216a-5p hsa-miR-218-5p hsa-miR-219b-3p hsa-miR-221-3p hsa-miR-221-5p hsa-miR-223-5p hsa-miR-224-5p
hsa-miR-2276-3p hsa-miR-2278 hsa-miR-2392 hsa-miR-23a-3p hsa-miR-24-3p hsa-miR-2467-3p hsa-miR-25-3p hsa-miR-25-5p hsa-miR-2682-5p hsa-miR-26a-5p hsa-miR-26b-5p hsa-miR-27a-3p hsa-miR-27a-5p hsa-miR-27b-3p hsa-miR-27b-5p hsa-miR-2861 hsa-miR-297 hsa-miR-29a-3p hsa-miR-29b-3p hsa-miR-29c-3p hsa-miR-300 hsa-miR-301a-3p hsa-miR-301b-3p hsa-miR-302a-3p hsa-miR-302b-3p
hsa-miR-302c-3p hsa-miR-302d-3p hsa-miR-302e hsa-miR-302f hsa-miR-3074-5p hsa-miR-30a-5p hsa-miR-30b-5p hsa-miR-30c-1-3p hsa-miR-30c-2-3p hsa-miR-30c-5p hsa-miR-30d-5p hsa-miR-30e-5p hsa-miR-31-3p hsa-miR-31-5p hsa-miR-3117-5p hsa-miR-3121-5p hsa-miR-3123 hsa-miR-3124-3p hsa-miR-3127-5p hsa-miR-3133 hsa-miR-3135a hsa-miR-3135b hsa-miR-3136-3p hsa-miR-3140-3p hsa-miR-3148
hsa-miR-3149 hsa-miR-3150a-3p hsa-miR-3152-3p hsa-miR-3153 hsa-miR-3156-5p hsa-miR-3158-5p hsa-miR-3164 hsa-miR-3165 hsa-miR-3166 hsa-miR-3170 hsa-miR-3173-3p hsa-miR-3173-5p hsa-miR-3174 hsa-miR-3175 hsa-miR-3179 hsa-miR-3180-5p hsa-miR-3183 hsa-miR-3184-5p hsa-miR-3187-3p hsa-miR-3187-5p hsa-miR-3191-5p hsa-miR-3198 hsa-miR-32-5p hsa-miR-3200-5p hsa-miR-3202
hsa-miR-320a-3p hsa-miR-320c hsa-miR-324-5p hsa-miR-326 hsa-miR-328-3p hsa-miR-329-3p hsa-miR-330-3p hsa-miR-330-5p hsa-miR-331-5p hsa-miR-335-5p hsa-miR-338-3p hsa-miR-338-5p hsa-miR-340-5p hsa-miR-342-3p hsa-miR-345-3p hsa-miR-346 hsa-miR-34a-5p hsa-miR-34b-3p hsa-miR-34b-5p hsa-miR-3529-5p hsa-miR-3605-5p hsa-miR-3609 hsa-miR-361-5p hsa-miR-3612 hsa-miR-3613-3p
hsa-miR-3617-5p hsa-miR-362-3p hsa-miR-3621 hsa-miR-3622b-5p hsa-miR-363-3p hsa-miR-3646 hsa-miR-3650 hsa-miR-3652 hsa-miR-365a-3p hsa-miR-365b-3p hsa-miR-3663-3p hsa-miR-3665 hsa-miR-3666 hsa-miR-367-3p hsa-miR-367-5p hsa-miR-3678-3p hsa-miR-3679-5p hsa-miR-3681-3p hsa-miR-3681-5p hsa-miR-3685 hsa-miR-3686 hsa-miR-369-3p hsa-miR-3691-5p hsa-miR-3714 hsa-miR-372-3p
hsa-miR-373-3p hsa-miR-374a-3p hsa-miR-374a-5p hsa-miR-374b-5p hsa-miR-374c-5p hsa-miR-375-3p hsa-miR-376c-3p hsa-miR-377-3p hsa-miR-378g hsa-miR-379-3p hsa-miR-379-5p hsa-miR-380-3p hsa-miR-381-3p hsa-miR-3913-3p hsa-miR-3914 hsa-miR-3915 hsa-miR-3917 hsa-miR-3918 hsa-miR-3922-5p hsa-miR-3924 hsa-miR-3927-3p hsa-miR-3928-3p hsa-miR-3934-5p hsa-miR-3936 hsa-miR-3941
hsa-miR-3973 hsa-miR-3974 hsa-miR-411-3p hsa-miR-423-5p hsa-miR-425-3p hsa-miR-4251 hsa-miR-4260 hsa-miR-4261 hsa-miR-4269 hsa-miR-4271 hsa-miR-4281 hsa-miR-4286 hsa-miR-4287 hsa-miR-4290 hsa-miR-4292 hsa-miR-4294 hsa-miR-4295 hsa-miR-4297 hsa-miR-4299 hsa-miR-4300 hsa-miR-4303 hsa-miR-4306 hsa-miR-4309 hsa-miR-431-5p hsa-miR-4311
hsa-miR-4312 hsa-miR-4319 hsa-miR-4418 hsa-miR-4423-3p hsa-miR-4423-5p hsa-miR-4430 hsa-miR-4433a-5p hsa-miR-4433b-5p hsa-miR-4434 hsa-miR-4446-3p hsa-miR-4448 hsa-miR-4449 hsa-miR-4455 hsa-miR-4456 hsa-miR-4460 hsa-miR-4462 hsa-miR-4469 hsa-miR-4480 hsa-miR-4485-5p hsa-miR-4486 hsa-miR-4487 hsa-miR-4488 hsa-miR-4492 hsa-miR-4495 hsa-miR-4497
hsa-miR-4498 hsa-miR-449c-5p hsa-miR-4505 hsa-miR-4508 hsa-miR-450a-2-3p hsa-miR-450b-3p hsa-miR-4510 hsa-miR-4511 hsa-miR-4512 hsa-miR-4516 hsa-miR-4517 hsa-miR-4519 hsa-miR-452-3p hsa-miR-4520-2-3p hsa-miR-4520-3p hsa-miR-4524b-3p hsa-miR-4529-5p hsa-miR-454-3p hsa-miR-455-3p hsa-miR-4640-5p hsa-miR-4643 hsa-miR-4644 hsa-miR-4645-5p hsa-miR-4646-5p hsa-miR-4649-5p
hsa-miR-4650-5p hsa-miR-4651 hsa-miR-4655-3p hsa-miR-466 hsa-miR-4662a-5p hsa-miR-4667-5p hsa-miR-4668-5p hsa-miR-4672 hsa-miR-4673 hsa-miR-4675 hsa-miR-4676-5p hsa-miR-4677-3p hsa-miR-4678 hsa-miR-4685-3p hsa-miR-4687-3p hsa-miR-4687-5p hsa-miR-4690-5p hsa-miR-4695-5p hsa-miR-4696 hsa-miR-4699-3p hsa-miR-4700-5p hsa-miR-4707-3p hsa-miR-4708-5p hsa-miR-4713-3p hsa-miR-4714-3p
hsa-miR-4717-3p hsa-miR-4718 hsa-miR-4720-3p hsa-miR-4720-5p hsa-miR-4721 hsa-miR-4722-5p hsa-miR-4723-3p hsa-miR-4723-5p hsa-miR-4725-3p hsa-miR-4725-5p hsa-miR-4726-5p hsa-miR-4727-3p hsa-miR-4727-5p hsa-miR-4728-3p hsa-miR-4731-5p hsa-miR-4732-3p hsa-miR-4732-5p hsa-miR-4734 hsa-miR-4736 hsa-miR-4740-3p hsa-miR-4741 hsa-miR-4744 hsa-miR-4746-5p hsa-miR-4747-5p hsa-miR-4753-5p
hsa-miR-4755-3p hsa-miR-4756-3p hsa-miR-4763-3p hsa-miR-4768-3p hsa-miR-4768-5p hsa-miR-4769-3p hsa-miR-4779 hsa-miR-4781-5p hsa-miR-4783-3p hsa-miR-4789-3p hsa-miR-4789-5p hsa-miR-4793-3p hsa-miR-4795-5p hsa-miR-4796-3p hsa-miR-4799-3p hsa-miR-483-3p hsa-miR-483-5p hsa-miR-484 hsa-miR-490-3p hsa-miR-493-3p hsa-miR-493-5p hsa-miR-497-5p hsa-miR-4999-5p hsa-miR-5001-5p hsa-miR-5006-5p
hsa-miR-5007-3p hsa-miR-5008-5p hsa-miR-501-5p hsa-miR-5011-5p hsa-miR-504-3p hsa-miR-504-5p hsa-miR-505-3p hsa-miR-508-5p hsa-miR-5088-5p hsa-miR-5089-5p hsa-miR-509-3-5p hsa-miR-509-5p hsa-miR-5093 hsa-miR-511-3p hsa-miR-512-3p hsa-miR-515-5p hsa-miR-516a-3p hsa-miR-516b-3p hsa-miR-5189-5p hsa-miR-518a-5p hsa-miR-5196-5p hsa-miR-519a-3p hsa-miR-519b-3p hsa-miR-519c-3p hsa-miR-519d-3p
hsa-miR-519d-5p hsa-miR-519e-5p hsa-miR-520a-3p hsa-miR-520b-3p hsa-miR-520c-3p hsa-miR-520d-3p hsa-miR-520d-5p hsa-miR-520e-3p hsa-miR-520g-3p hsa-miR-520h hsa-miR-524-5p hsa-miR-526b-3p hsa-miR-527 hsa-miR-539-5p hsa-miR-541-3p hsa-miR-542-3p hsa-miR-548a-5p hsa-miR-548ab hsa-miR-548ac hsa-miR-548ad-5p hsa-miR-548ae-5p hsa-miR-548ah-5p hsa-miR-548ak hsa-miR-548am-5p hsa-miR-548ap-5p
hsa-miR-548aq-5p hsa-miR-548ar-5p hsa-miR-548as-5p hsa-miR-548au-5p hsa-miR-548av-5p hsa-miR-548ay-5p hsa-miR-548b-3p hsa-miR-548b-5p hsa-miR-548bb-3p hsa-miR-548bb-5p hsa-miR-548c-3p hsa-miR-548c-5p hsa-miR-548d-3p hsa-miR-548d-5p hsa-miR-548h-3p hsa-miR-548h-5p hsa-miR-548i hsa-miR-548j-5p hsa-miR-548k hsa-miR-548l hsa-miR-548o-5p hsa-miR-548w hsa-miR-548y hsa-miR-548z hsa-miR-5572
hsa-miR-558 hsa-miR-5580-3p hsa-miR-5580-5p hsa-miR-5581-5p hsa-miR-5583-3p hsa-miR-5586-5p hsa-miR-5587-5p hsa-miR-5588-5p hsa-miR-5589-3p hsa-miR-5589-5p hsa-miR-559 hsa-miR-5590-3p hsa-miR-5591-5p hsa-miR-567 hsa-miR-568 hsa-miR-5681a hsa-miR-5692b hsa-miR-5692c hsa-miR-5693 hsa-miR-5695 hsa-miR-5698 hsa-miR-5699-5p hsa-miR-570-3p hsa-miR-5700 hsa-miR-5703
hsa-miR-574-3p hsa-miR-574-5p hsa-miR-575 hsa-miR-576-5p hsa-miR-577 hsa-miR-5787 hsa-miR-582-3p hsa-miR-582-5p hsa-miR-583 hsa-miR-586 hsa-miR-591 hsa-miR-592 hsa-miR-593-5p hsa-miR-597-5p hsa-miR-600 hsa-miR-603 hsa-miR-605-3p hsa-miR-607 hsa-miR-6071 hsa-miR-6075 hsa-miR-6077 hsa-miR-6079 hsa-miR-608 hsa-miR-6083 hsa-miR-6085
hsa-miR-6090 hsa-miR-612 hsa-miR-6124 hsa-miR-6127 hsa-miR-6129 hsa-miR-6130 hsa-miR-6131 hsa-miR-6133 hsa-miR-6165 hsa-miR-617 hsa-miR-619-5p hsa-miR-624-3p hsa-miR-625-3p hsa-miR-627-3p hsa-miR-630 hsa-miR-638 hsa-miR-641 hsa-miR-6499-3p hsa-miR-650 hsa-miR-6501-5p hsa-miR-6504-3p hsa-miR-6505-3p hsa-miR-6506-5p hsa-miR-6508-3p hsa-miR-6509-5p
hsa-miR-651-3p hsa-miR-6510-5p hsa-miR-6511a-5p hsa-miR-6512-3p hsa-miR-6513-3p hsa-miR-6515-3p hsa-miR-652-3p hsa-miR-654-5p hsa-miR-655-3p hsa-miR-656-3p hsa-miR-658 hsa-miR-661 hsa-miR-663a hsa-miR-670-5p hsa-miR-6715b-5p hsa-miR-6720-5p hsa-miR-6722-3p hsa-miR-6722-5p hsa-miR-6726-5p hsa-miR-6729-5p hsa-miR-6731-5p hsa-miR-6732-5p hsa-miR-6733-3p hsa-miR-6733-5p hsa-miR-6736-3p
hsa-miR-6739-5p hsa-miR-6742-3p hsa-miR-6744-5p hsa-miR-6748-3p hsa-miR-6751-3p hsa-miR-6752-5p hsa-miR-6756-5p hsa-miR-6759-3p hsa-miR-676-5p hsa-miR-6760-5p hsa-miR-6761-3p hsa-miR-6762-5p hsa-miR-6763-5p hsa-miR-6766-5p hsa-miR-6768-3p hsa-miR-6768-5p hsa-miR-6769a-5p hsa-miR-6769b-3p hsa-miR-6769b-5p hsa-miR-6770-5p hsa-miR-6775-3p hsa-miR-6778-3p hsa-miR-6778-5p hsa-miR-6779-5p hsa-miR-6780b-5p
hsa-miR-6782-3p hsa-miR-6783-3p hsa-miR-6783-5p hsa-miR-6787-3p hsa-miR-6787-5p hsa-miR-6788-5p hsa-miR-6791-5p hsa-miR-6792-5p hsa-miR-6795-3p hsa-miR-6799-3p hsa-miR-6800-3p hsa-miR-6802-5p hsa-miR-6803-3p hsa-miR-6807-5p hsa-miR-6808-3p hsa-miR-6808-5p hsa-miR-6809-3p hsa-miR-6810-5p hsa-miR-6813-5p hsa-miR-6814-5p hsa-miR-6815-5p hsa-miR-6816-3p hsa-miR-6817-3p hsa-miR-6817-5p hsa-miR-6818-5p
hsa-miR-6820-3p hsa-miR-6821-3p hsa-miR-6825-3p hsa-miR-6825-5p hsa-miR-6826-3p hsa-miR-6827-5p hsa-miR-6828-3p hsa-miR-6831-3p hsa-miR-6831-5p hsa-miR-6832-3p hsa-miR-6833-3p hsa-miR-6842-5p hsa-miR-6845-5p hsa-miR-6847-5p hsa-miR-6849-3p hsa-miR-6849-5p hsa-miR-6852-5p hsa-miR-6855-5p hsa-miR-6857-5p hsa-miR-6858-3p hsa-miR-6860 hsa-miR-6865-5p hsa-miR-6867-5p hsa-miR-6869-5p hsa-miR-6870-5p
hsa-miR-6873-3p hsa-miR-6873-5p hsa-miR-6877-5p hsa-miR-6878-5p hsa-miR-6880-3p hsa-miR-6881-5p hsa-miR-6887-3p hsa-miR-6888-3p hsa-miR-6890-3p hsa-miR-6890-5p hsa-miR-6891-5p hsa-miR-6892-3p hsa-miR-6893-5p hsa-miR-7-5p hsa-miR-7106-3p hsa-miR-7106-5p hsa-miR-7107-5p hsa-miR-7110-3p hsa-miR-7110-5p hsa-miR-7111-5p hsa-miR-7113-3p hsa-miR-7150 hsa-miR-7152-5p hsa-miR-7153-5p hsa-miR-7155-3p
hsa-miR-7162-5p hsa-miR-744-3p hsa-miR-744-5p hsa-miR-762 hsa-miR-764 hsa-miR-765 hsa-miR-766-3p hsa-miR-769-3p hsa-miR-7703 hsa-miR-7854-3p hsa-miR-7973 hsa-miR-7978 hsa-miR-8054 hsa-miR-8057 hsa-miR-8062 hsa-miR-8063 hsa-miR-8064 hsa-miR-8073 hsa-miR-8083 hsa-miR-8084 hsa-miR-8085 hsa-miR-8089 hsa-miR-8485 hsa-miR-874-5p hsa-miR-877-3p
hsa-miR-877-5p hsa-miR-885-5p hsa-miR-888-5p hsa-miR-890 hsa-miR-891a-3p hsa-miR-892a hsa-miR-9-5p hsa-miR-920 hsa-miR-924 hsa-miR-92a-2-5p hsa-miR-92a-3p hsa-miR-92b-3p hsa-miR-93-3p hsa-miR-93-5p hsa-miR-939-3p hsa-miR-939-5p hsa-miR-940 hsa-miR-944 hsa-miR-95-5p hsa-miR-98-5p
